GO term: protein homotrimerization
Species: Canis lupus familiaris
Database: Gene Ontology annotations
Description: The formation of a protein homotrimer, a macromolecular structure consisting of three noncovalently associated identical subunits.
Identifier: GO:0070207
Synonyms: protein homotrimer assembly; protein homotrimer biosynthesis; protein homotrimer biosynthetic process; protein homotrimer formation
Parent terms: is a protein homooligomerization; is a protein trimerization
Aspect: biological process
Evidence codes: IEA electronic annotation

Genes annotated directly: involved in, IEA (8):
ALOX5AP, PNPT1, SIGMAR1, MIF, PXDN, SCARA5, CDADC1, SLC1A5
